Organism: Homo sapiens
Source: Harmonizome dataset GO Biological Process Annotations 2015 (part 1 of 2)
Set type: biological process

Genes (3653):
TFCP2, POU3F1, ZHX2, SUPT4H1, PIM1, SPIB, ZNF584, ZNF286A, IRF2BP1, FOXG1, EMX2, FGF4, POLR2F, HIVEP3, ZNF214, SNX6, ASCL4, EDF1, CRX, IFNA2, TAF4, NIPBL, HDAC11, ZNF75A, WWOX,
TBX18, FIGLA, CEBPZ, ZNF548, WWP1, NRG1, ZSCAN31, TGIF2LY, RBBP4, S100A11, ELK1, TLE2, HMX2, HSPH1, FOXE1, ACTR8, TP53BP1, PPP1R3B, PKD2, RFX4, PER3, CAMTA2, TRIM21, ZNF850, PUF60,
ZNF654, NDP, ERCC3, PITX2, DPY30, DNMT3L, SNAI3, SCAND1, FZD8, LANCL2, C1QBP, SP140, PCGF2, ZBTB22, CREM, PAK6, MISO1, ATXN3, SLA2, HINFP, FZD6, PTCD3, INHBA, ZNF343, ERBB2,
RNF6, TRIM24, WWP2, PCGF6, ZKSCAN4, BCL10, ICAM1, ACVR1B, TENM1, KDM3A, MBD3L4, MUC1, PRKD2, ZFHX2, ZNF70, MSX2, ABCA7, CCL3, HOXB1, RARB, NR2E3, NOG, DCAF6, ZNF433, KCTD1,
ZSCAN2, ZNF341, RNF2, LHX3, PRDM9, ZNF530, MAD2L2, MAP3K13, IFNAR2, TWIST1, ZNF621, ZNF143, YBX2, PPP3R1, MET, ZNF664, KAT6A, MED29, HUS1, ANKRD17, WDR77, RUNX3, ZNF436, ZNF239, RAB7B,
DUX1, NR1H4, WWC1, HOXA10, SOX3, ZBTB49, CREB3L4, MID2, EID3, ZNF197, HIRA, TYMS, TFDP1, ZNF488, NLRP3, GLI2, RIPK1, CCNA1, ZNF430, MEOX2, HTATIP2, ATP1B4, BTK, HEY1, TRADD,
NR4A1, ESF1, ZNF396, HES5, BTRC, PKN2, ZMYND8, CHURC1-FNTB, TXLNG, SHOX, KDM2A, ELP4, SMARCAD1, HEYL, SRCAP, ZNF362, ERCC2, ZNF519, CA9, SUZ12, HMGB1, EIF2B4, MIF4GD, FUS, TGFB1I1,
ZNF703, ZSCAN10, ZBTB35, ZNF420, NMI, ARID3B, FSTL3, RBM3, ZBTB18, CDCA7, NECAB3, ZFPM2, ARRB2, DMRTA2, EIF4E2, ZNF345, ZNF90, IGSF1, NEDD4, LIG3, NELFA, TOB1, CBFA2T3, RPRD1B, ZNF223,
AURKB, EPCAM, ZNF318, YWHAH, ZNF718, HOXD9, GTF2I, POU4F3, PABPC1, RBBP5, GTF2H1, INO80D, ZNF564, SP8, DOT1L, NEURL1, ATXN1, TDP2, PRAMEF16, TRIM37, ADRB2, OTP, ZFP62, UBN1, ZNF408,
PRDM6, ATOH1, AIM2, KLF15, DTX1, PPP1R12A, DMBX1, ANKAR, ATXN7L3, RFX5, RITA1, AMH, SYK, FEV, ZNF282, ACVRL1, GLRX2, CCDC85B, TCEAL7, ZNF227, SARNP, ERC1, MLLT6, ZNF749, FOXJ1,
N4BP2L2, NEUROD4, RREB1, TFIP11, ZMIZ2, SUV39H1, CPEB2, ARID2, PRDM1, FAM120B, ING3, ZNF100, ZNF333, NRL, RHOG, RPS5, ANKRD42, ZBTB7A, SH2B1, SNAPC2, UBN2, CMKLR1, TFPT, ZNF699, F2R,
MLLT11, IFNA4, MIER2, ZNF878, GON4L, MBD3L1, XRCC5, MED28, RBM4, DNMT3B, RBFOX2, ZNF662, PPP2CA, PRMT8, TAF6, MYBBP1A, ZNF98, FOXQ1, ZNF813, ZNF189, CDK8, PATZ1, ITGA6, TCF4, HMOX1,
PER2, WNT11, TFAP2E, CRYM, ZNF623, VLDLR, DLL1, MAML1, LMO3, MSTN, ZNF549, PLAG1, RPS4X, HDAC10, COMMD1, ENY2, TCF7, EHF, ZNF627, SMURF1, FUBP3, CCL20, URI1, KAT8, RNF4,
SAP130, UBE2D1, USP7, CCNL2, CTCFL, TXN, AARS1, NIBAN1, BMP6, ZNF581, TAF1L, FOXS1, SIX6, NCK2, ZNF180, PEG3, TEF, PKIG, FOXO4, CTH, HDAC6, CDC7, NFAM1, ZNF787, IL2,
ZNF2, IL17F, CSNK2A2, ZNF350, FOXF1, CCNH, CREB3L3, EVX1, ZNF470, UPF3A, LDB2, PHF19, ZNF394, SNIP1, RNF111, CITED4, SSU72, TNFRSF4, MED13, NTRK1, ID4, EIF2B5, KLF12, ZNF391, NOX1,
MED26, PHOX2A, MAZ, CSF2, RORA, CDH13, HBEGF, DAXX, SALL1, EDNRB, ZNF821, USP2, HHEX, APEX1, RNASEL, STAT4, PPP1CA, MAST2, NELFCD, TTC21B, DLX4, MLXIP, PKNOX1, NEUROD6, YAF2,
CDC45, LARP1, ZNF22, ACTN4, HOXB2, TAF9, CDX4, IL16, FXR1, KLHL31, CCDC62, TCEA3, ZKSCAN8, CIC, ZNF229, VAX1, SOX17, ZNF395, SCMH1, ZFP1, BRCA1, CTC1, NKX2-5, DAZ1, ILKAP,
FGF8, TCF24, FSHB, NOSTRIN, KRABD4, PIF1, MIER3, KLHL25, ZNF716, SAP25, CDK5R1, CCR2, TLE3, MAPK3, TEAD2, CACYBP, AAMDC, SOX2, DAZL, NAMPT, CDC73, RCOR3, NACA, LUM, IFNE,
CPEB1, ZNF570, ZNF235, SCYL1, MALSU1, TCF7L1, EFCAB6, FOXO3, KLF1, SMAD2, PTEN, ISL2, ZBTB9, HIVEP2, ZNF557, BNC1, LIN28A, SETDB1, ZNF764, CHD9, SUMO1, ZNF213, EPC2, ZSCAN9, NFAT5,
ZNF28, MEIS1, SRFBP1, TCEAL1, RBM8A, NFRKB, PLAGL2, ZMYM2, ITCH, CCNC, FOXI1, IFNG, PIM2, NFYC, SFSWAP, TLR1, EGLN3, RAMP3, ZNF219, AIRE, HIF1AN, PLCB1, CER1, ZBTB17, APOBEC1,
ZNF69, POU4F2, FBXO5, BACH1, MTF2, ZNF674, ZNF577, ZNF641, ZNF766, EIF4G3, SUPT6H, IKZF2, ZNF728, EDN1, HESX1, HACE1, RLIM, ZMYND11, EFEMP1, CTDSP1, IRF1, SRSF1, APP, TNFSF4, ERBB4,
PLK3, STOML2, CREB3, STAT5B, ZNF708, ST18, ETV2, ZNF512, BDP1, TFEB, ZNF35, TEFM, REL, ZNF207, CAV1, PAX8, HEATR1, ZNF883, SPI1, ZNF211, YY1AP1, MLIP, GDF9, KLF10, ATR,
IFNA14, CBL, IRF7, BRD9, DDX39B, CBX2, VIPAS39, JAG1, RIPK3, STAT3, NCOA7, ZNF195, BRD2, RHOH, HOXB3, PHF21A, PRKCB, RIPPLY3, MAMSTR, FASLG, INO80B, CNBP, ZNF596, PHB2, IFNA5,
MED23, ZKSCAN3, ZSCAN30, PER1, EIF4A3, L3MBTL2, ZNF536, POLR3C, NFKBID, STAT2, PAWR, NCOA1, ZNF610, PRKCZ, SOHLH1, MTERF1, PFDN1, TAL1, ASH1L, DACH1, ELL, PTOV1, CD28, TBK1, ORC2,
ZNF812P, RBM39, TCF12, ECM1, FAM170A, EYA4, TRRAP, ZNF45, PLAGL1, SLC11A1, ZNF493, PTGIS, NPNT, ELK4, RB1, LAG3, SF1, FZD2, ZNF526, GTF2F1, ZNF157, PRMT6, CNOT2, ANKRD30A, ZNF805,
TLR9, NANOS3, ZNF24, GDF7, ETV6, TNIP2, TULP3, SOX9, POLR2H, CAMK2D, FOXB1, ZNF543, TEAD4, MED22, CTCF, SERPINB7, IRAK1BP1, KHDRBS1, ZNF319, MTG1, RFX3, KMT5C, UBE2L3, SMO, FBXW11,
SUDS3, CTNND2, MED10, PATL2, BBS7, ZNF511, ZNF285, BHLHE40, STK36, IRF6, ZNF582, HOXD8, KIT, EEF1A1, TAF5, SP4, PHF14, MYT1L, TRAF6, ACTL6A, NSD2, CDKN1A, WNT3A, PKN1, ZSCAN5B,
STAT6, HNF4A, PSMC3, NCOR2, TGFBR3, RAD21, MTA2, HEY2, CREB1, IL21, TERF2, ZNF814, LGR4, CCDC59, IFI16, ZNF148, DEPDC1, ZNF18, ABCG1, BTF3, GLI3, MGA, ZBTB39, GRB7, TRIP4,
RBM15B, SETD7, FGF10, ATP2B4, VENTX, EN1, KMT2C, ZNF292, VDR, MSGN1, SIRT2, MYF6, MAPK11, TINF2, PSIP1, TMEM59, ZFHX4, ITGB3, ZIM3, ECSIT, EVX2, POLR2C, BMP2, COMMD4, H2AZ1,
NFATC4, HOXA13, ZNF518A, ZNF140, SOX11, AGO3, TFAP2D, SORBS1, DEK, PDPK1, ZNF527, SIM2, FADD, KDR, SFTPD, TRAF5, DNAJB5, ZNF683, CASC3, XRCC6, ZBTB5, JMJD1C, ZNF587B, IL4, ZNF681,
CALR, GBX2, ZNF765, ZNF384, IARS2, GRIP1, SFRP4, SMYD3, HNRNPUL1, KHSRP, TERF1, GCLC, PKHD1, PSMD9, TRIM22, MED30, IRS1, CHP2, RBX1, ZNF845, ZFP69, TNRC6C, BMP3, SMAD7, ABRA,
CHRD, WNT2, CAMK1, CELSR2, PKD1, RIGI, ZNF614, ZNF99, IRAK1, JUND, PPID, ATF1, LBX2, JADE1, SRRT, PRAMEF1, FOXD4L5, SNAPC4, PIWIL2, ZNF701, SP5, BAMBI, ZSCAN16, ZNF660, HHATL,
PTTG1, FCER1A, BRD3, RFXAP, LHX9, RLF, MAPK7, DLX6, TRIM40, PYGO1, POU2F3, HOXA11, RARA, NACC1, ZFP36L1, FOXN1, NOCT, PIAS2, RNF128, MBTPS2, IL23A, DNMT1, RHOXF2B, CHD8, IFNA10,
ZNF585A, ZBTB20, BAZ2B, MRTFB, PRKD1, EIF4E1B, ANG, ZNF566, TRPS1, JDP2, TERT, FEZF2, AFF1, KAT7, ZNF479, MESP2, PGGT1B, EDRF1, FOSL1, CTNNBIP1, BMPR2, ZNF224, ITGAV, IKZF4, SSX1,
EID1, RBL1, ZNF146, MICAL2, RACK1, FGFR3, TCEAL2, DLL4, SSBP2, WNT10B, ARID5A, ZNF85, E2F8, CXXC1, TCEAL8, EPC1, ACAD8, NONO, CDC6, PRMT2, SCAI, PRAMEF15, BAHD1, NBN, ZNF93,
ZSCAN5A, NODAL, PPM1A, MYNN, HOXA2, SKOR2, IL1B, ADCYAP1, TBPL1, LPIN3, BMP8A, IRF9, SET, DSCC1, ADNP, ASCC3, SMARCC1, TRIAP1, DPPA2, ETV3, BHLHE41, KANK1, CNOT1, ZNF23, SAMD8,
ATF7IP, CTNND1, WFS1, TRIM38, TCF25, EIF3D, RNF10, DIO2, UFL1, IFNA6, HOXA4, ZBTB48, FLNA, TET2, ZNF638, GATA1, TNFRSF11A, SCX, EIF2AK1, MAPKAPK5, NACC2, BATF3, HDAC3, H1-5, SNAI2,
GHRL, ARGFX, ZNF480, NOTCH4, SPIC, SP1, GCM2, LILRB1, PFDN5, PDCD4, MAP3K10, NSD3, NFE2L1, ZSCAN29, TBXT, ZNF561, NEDD8, CDK5RAP2, ACTN1, SNAPC3, MED11, BASP1, SSX7, KPNA6, ZP3,
NKX6-3, NRIP1, ZNF165, THRA, WASL, FHL5, PCGF3, PYM1, ATXN3L, MAX, PIK3R1, ZNF221, TRIM29, ITGB1BP1, C1D, ZNF320, MDFIC, LSM14A, ZNF503, PSMC5, DNAJA3, TBL1XR1, ABLIM3, NR6A1, MC1R,
AKIRIN2, RBCK1, MDFI, PDS5A, SSX5, PASK, MBD3L3, HMGA1, F2RL1, ZNF735, IGFBP5, PROX2, USP9X, TOX3, HIC1, OTUD7B, HIC2, ZBTB6, LPIN1, PIR, TCF19, NDN, CCL2, ICE2, ALYREF,
KDM2B, EIF2B3, ZBTB44, SKAP1, TAF11, PIAS4, NANOS1, KLF2, SUPT20H, AEBP1, ZNF784, MYOD1, IFNK, ZNF726, SOX14, MAPK12, RORC, TSC22D4, SAP30BP, WIZ, BLOC1S2, ZNF331, ZMIZ1, TOX2, PRDM7,
SERTAD1, KAT2A, GCFC2, KDM5C, TP63, FST, BCL7A, DMRTA1, EIF3E, JAK3, HMGXB4, MAVS, ZSCAN26, ZNF14, GSTP1, HOXB6, BATF, TSHZ3, ZNF679, RGMA, RXRG, MED9, TLE1, ZNF793, KAT2B,
ZXDB, NKX2-3, GLIS1, PURA, ESX1, PRDM2, POU6F1, AGT, TBX21, ZNF250, LHX8, PHF20, IFITM3, CBX4, ZBTB3, TIAL1, FOSL2, ENPP7, IFNW1, USP47, TRAF7, TAF12, KLF17, EGLN1, STK16,
NR5A2, HMBOX1, CLOCK, TLR2, NEUROD1, ZIK1, CSNK2A1, ZNF445, SIX2, MMS19, TAL2, ZNF443, HEXIM2, YWHAB, YLPM1, HOXA1, ZNF555, ZNF71, ZNF778, ID3, THBS1, PUM1, ERN1, ID2, RCAN1,
KDM1B, DYNLL1, CAMK2A, ZNF568, MYDGF, YY1, ZNF133, TOP2A, EZH2, NR2C2, MEGF8, ASXL2, BRMS1L, GAS7, ZNF8, SOX18, WNT4, SOX7, ZNF541, ZNF182, KDM4E, MIDEAS, EGLN2, KAT6B, ZNF500,
DUX4L4, BRD7, SFMBT2, ZNF251, MIER1, SALL3, EIF4EBP2, MBTD1, SIAH2, TGFB1, FUBP1, CNOT8, ZNF444, ZNF264, PAIP2, NOD1, UHMK1, ZNF791, ZNF79, PPARG, CCAR2, MYO6, PRAMEF17, CREB3L1, PARK7,
NFYB, ZNF490, PUM2, DLX2, SRC, GFI1, CSRNP2, ZNF799, SECISBP2, LTF, MYBL2, INO80E, ELOA3BP, SFPQ, LYL1, NR2C1, ELF1, MYH6, ZNF469, ZNF579, HOXD13, ZNF777, ZNF836, EHMT2, HNF1B,
GATC, ZNF785, PPP1R3F, AHCTF1, SLC39A5, ZNF263, BRIP1, IKZF5, EBF3, LPIN2, ZNF639, BAZ1B, ZNF792, MTA1, VOPP1, POU3F4, HDAC2, RASD1, L3MBTL1, ING2, ZNF34, TRAK2, TRIB2, FOXK2, MTOR,
EBF2, XPO1, PPM1F, ZNF423, CTR9, MNDA, ASCL1, NR2F1, POU5F1B, COMMD2, BHLHE22, POT1, NFIX, COMMD3, HOXC8, FOXD4L3, RAX, HMGN1, ZNF572, IRF5, ZNF571, ASCC2, ZNF594, GLIS2, L3MBTL4,
ESCO2, ZNF160, PICALM, ZNF275, ZNF497, DDX54, ZNF485, MEF2C, MAGED1, PPARA, PERM1, SRF, NCK1, NFIL3, ZNF780B, ATP8B1, ILF3, FOXE3, FGFR1, HIPK1, PARP15, ZC3H8, EPO, INPP5K, ANXA3,
CDX1, SMYD1, ADNP2, CHD6, KMT2D, HOXA6, CDK11A, IRF2, SMAD6, CDC42, SLC2A4RG, ZNF547, ZBTB43, PPP3CB, PNRC2, PAX9, ELANE, ZNF782, SETSIP, ELP2, CBY1, MAGOH, IFNA8, ARNT, WBP2,
TAX1BP1, FGF9, USF2, PRKCH, GSK3A, SMARCA4, ZNF7, CCL5, CD80, GTPBP4, ZNF687, PDGFA, CRTC1, PHF6, ANXA4, FOXA3, CRLF3, ZNF257, ZNF414, FOXD2, ZNF233, TRIM11, CD86, ANKRD1, DDN,
SMARCA5, PRDM12, NHLH1, NFIC, CBX3, EID2B, SCRT1, MAP2K4, NAT14, ZNF575, FXR2, BMP15, ZNF844, NKAP, IKBKG, RXRA, RPS6KA2, GALR3, RAN, NPM1, RPL13A, IGHMBP2, HLF, NPAT, MDM4,
HELT, ZNF729, ZBTB38, TIMELESS, CENPB, BRF1, MECP2, OLIG1, SACK1G, POU5F1, CCNT2, FZD7, ZBTB4, TESC, DBX2, GSX2, POU2AF1, IKBKB, UCHL5, PRKAA1, MCIDAS, SOX13, GMNN, GRIN1, TLR6,
EIF3F, TGIF2LX, ZNF546, EDA, ZFP14, LBP, INHA, EED, ZSCAN32, ABL1, FNIP2, KDM4C, MEIS2, GPER1, SMC3, YWHAQ, DAB2IP, GCG, DDX17, TGFB2, ZNF552, ZNF862, SIRT5, MEN1, ACO1,
TFDP3, TRIM26, MAFF, PHF1, VPS25, DKK3, TGFBRAP1, ZNF417, TSC1, TRIM71, SAP30, ZNF234, MCTS1, FSTL1, CSRP3, ZNF48, ZNF138, ZNF569, PPARGC1B, TET3, RUVBL2, DDI2, NFE2L2, NPAS1, CDK13,
LHX4, SPAG8, WNT6, DUSP22, ZNF483, MAP2K3, ZNF281, ZNF534, ZIC3, ALX1, ZNF506, ABT1, CARF, TBR1, ZNF586, DCANP1, CALCA, CCN1, EBF4, ZMYND15, SCGB1A1, EWSR1, MSL3, SSX3, EEF1D,
ZNF684, PINX1, ZNF576, PPARGC1A, PRMT3, E2F4, ZNF416, FBXW7, NFIB, ARHGEF2, FLCN, PPP1R8, SETX, TAF1A, PSRC1, NR5A1, TRIM25, BARX2, SETD6, MAS1, EIF2AK2, ZNF763, RUNX2, IRAK3, RHOQ,
PCID2, OPRD1, ETV7, POU4F1, KEAP1, MSX1, BRWD1, ZNF655, YBX3, MLLT10, MYCN, IRF8, FOXR1, NR1D1, IRX3, LZTS1, RBM4B, BMP4, TCFL5, DAP, PTHLH, S100A8, TGFB3, ZNF750, ZNF181,
TNFSF11, NGDN, ZNF732, ZNF3, ANKRD13C, IRAK2, PPARD, SALL4, MMP14, PBX4, IL3, SATB1, MTF1, OSR2, SIX4, CHD7, SOX1, RGCC, C1QTNF2, PLSCR1, SOX30, AATF, ZNF606, EIF4EBP1, MED8,
TARBP1, ETS2, TAF8, LDB1, ZNF215, ZNF142, OTX1, CCNT1, ZNF667, ZNF468, ESRRA, GMEB1, MACROH2A1, ZNF529, CDT1, ZNF625, PARP10, TLR3, DDX20, NANOS2, FOSB, NCOA3, EIF5, MAPRE3, TICRR,
ZFHX3, HDAC8, SELENOS, ZRANB2, CRTC3, TAF1, LEF1, ING1, MAPK9, ZNF335, ZFP2, FGF1, ADIRF, NTRK3, MED24, ELF5, ZNF558, SIRT4, TCEANC, CEBPB, CELF1, CAMTA1, PYCARD, TRIM8, ITM2B,
ZNF283, MBD3, ZBTB40, NRIP2, SRSF2, ZNF696, FGF21, TIRAP, EYA3, SKOR1, TSFM, MYSM1, SEMA4D, SRY, TULP4, ZSCAN4, KRT17, ZNF484, HGF, PAF1, TRIM62, CNOT6L, MBD1, TAF1C, CLTC,
IRX1, CHEK1, NPM2, MTA3, ZNF84, PRAMEF6, PSPC1, FZD4, HFE, NPAS4, MAFK, HNRNPDL, ELOC, YEATS4, NKX2-6, SNW1, E2F5, LMX1A, MTIF2, DUSP1, BCORL1, TCEA1, KDM4A, VGLL2, PRKAA2,
FRYL, SIN3A, ASCC1, EIF5A2, MTG2, ZFP57, SEC14L2, PIWIL1, PPP1R3D, RING1, HMX1, PADI6, WNT1, HINT1, CTNNB1, MED19, ZC3H12A, MEAF6, BCL11A, ARID4B, CDK2, RAI1, EAF2, GPBP1L1, MYPOP,
CHAF1B, RAD17, ZCCHC12, SGK1, PRKN, ENPP1, IL33, RALGAPA1, FOXF2, TBX5, ILF2, RET, HCFC1, CSDC2, ZBTB46, SAP30L, DVL2, NAA15, NELFE, ZNF10, PROX1, DLX5, FOXP2, CNOT3, TNFRSF13C,
INSR, TRAK1, FOXI2, LMCD1, SUPT7L, GNL3, ENO1, ZNF155, YBX1, TET1, CALCOCO1, ZNF653, ZNF776, ZKSCAN2, FOXR2, DBF4B, CREBZF, TXNIP, TRIM27, GATA2, RECQL5, PRKDC, ZFP3, WWC2, EGR1,
RNF8, NUFIP1, CIRSR, DKK1, PTCH1, SCAP, KLF13, AKT1, MALT1, MXD3, HRG, POGK, ZNF354A, BCOR, SCML1, RPAP2, TNFSF18, ZNF304, E2F1, FOXB2, NFKBIA, DGKQ, PAIP2B, PAXBP1, CITED1,
PIAS1, SFRP5, ZNF648, NR3C1, TRAP1, MYF5, ARRB1, ARID1B, PITX3, ZFPM1, MAP3K2, ZNF441, TBX3, ZNF670, ZNF697, IGF2BP3, PIK3R2, CDYL, POLR2A, PRRX1, ZFAT, ZNF628, EIF5AL1, RASL11A, DVL3,
PLK1, PCGF5, SP110, TCF3, ZNF540, CIDEC, MXI1, ZNF322, HOXC5, BTG2, EN2, CKAP2, SUPT5H, TSPYL2, BIRC5, ZSCAN22, TADA1, ZBTB7B, NFIA, CDK9, HDAC5, UIMC1, EAF1, ZNF668, POLR3G,
SP7, HES7, IHH, DAB2, ZNF615, IL27, KDM8, YEATS2, DICER1, RUNX1T1, IL26, PRICKLE1, ZNF425, SSRP1, DPF3, NDUFA13, PDE2A, HOXD12, ZNF501, CCN2, RBMX, AGO1, MSRB2, SPATA24, TADA2B,
PSMC3IP, CCNQ, NFYA, NEDD4L, GRHL1, ARNT2, BRMS1, PPP1R3G, HABP4, ELF3, GMEB2, BMPR1A, ALK, JMJD6, JMY, ZNF652, THRAP3, RGS2, YY2, UHRF1, ZNF57, TAF13, HCK, TMF1, MRE11,
TFDP2, ZNF154, TNKS2, EHMT1, PSMD10, GRHL3, KDM6B, ZNF781, GATAD1, WAPL, MLXIPL, FOXD1, IARS1, EGF, INSM1, TTF2, NKX6-1, CRABP2, ATF3, FADS1, TCP10L, RBMXL1, REST, TNFAIP3, FOXL2,
HSF5, ZNF471, CBX5, MAPK8IP1, MPHOSPH8, FOXD4L4, HOXC12, ZNF438, KLF8, SOX5, CSRNP3, HSF4, CAND2, NEUROG1, SMAD9, POLR2E, MKX, ZNF721, PRMT1, BTG1, DAPK3, ZNF212, RXRB, ATF7, CTDP1

Set: regulation of macromolecule biosynthetic process
Any process that modulates the rate, frequency or extent of the chemical reactions and pathways resulting in the formation of a macromolecule, any molecule of high relative molecular mass, the structure of which essentially comprises the multiple repetition of units derived, actually or conceptually, from molecules of low relative molecular mass. (Gene Ontology, GO_0010556)
Link: http://amigo.geneontology.org/amigo/term/GO:0010556
